# Golgi to plasma membrane protein transport

Organism: Candida albicans SC5314
Source: Gene Ontology annotations
Aspect: biological process
Evidence codes: IBA biological aspect of ancestor; IEA electronic annotation; IGI genetic interaction

The directed movement of proteins from the Golgi to the plasma membrane in transport vesicles that move from the trans-Golgi network to the plasma membrane. Golgi to plasma membrane transport precedes exocytosis.

Genes annotated directly (3):
- SEC18 (AAA family ATPase): acts upstream of or within, IGI with SGD:S000000284 PMID:8212895 | involved in, IBA
- PIKALPHA: acts upstream of or within, IGI with CGD:CAL0000190377 PMID:26124136
- PIKA (1-phosphatidylinositol 4-kinase): acts upstream of or within, IGI with CGD:CAL0000202032 PMID:26124136

Genes annotated directly: acts upstream of or within, IEA (4):
GEA2 BUD7 RGD1 APM1

Genes annotated directly: involved in, IBA (4):
CAALFM_C202000WA, ARL3, SYS1, SFH5

Identifier: GO:0043001
Parent terms: is a Golgi to plasma membrane transport; is a protein transport; is a establishment of protein localization to plasma membrane; is a protein localization to plasma membrane
